Regulator: GMEB2 (glucocorticoid modulatory element binding protein 2)
Species: Homo sapiens
Database: RegNetwork

Targets (4):
- ATXN1 (ataxin 1)
- CREBBP (CREB binding lysine acetyltransferase)
- GMEB1 (glucocorticoid modulatory element binding protein 1)
- UBE2I (ubiquitin conjugating enzyme E2 I)
